Organism: Homo sapiens
Source: Harmonizome dataset GeneSigDB Published Gene Signatures
Set type: PubMedID
Association: gene-PubMedID associations by PubMedID of publication reporting gene signature
Measurement: association by data aggregation

Genes (12):
- BUB1B (BUB1 mitotic checkpoint serine/threonine kinase B)
- CENPA (centromere protein A)
- ERBB2 (erb-b2 receptor tyrosine kinase 2)
- ESR1 (estrogen receptor 1)
- GATA3 (GATA binding protein 3)
- GRB7 (growth factor receptor bound protein 7)
- NEK2 (NIMA related kinase 2)
- PGR (progesterone receptor)
- PLK1 (polo like kinase 1)
- RACGAP1 (Rac GTPase activating protein 1)
- RAD51 (RAD51 recombinase)
- RRM2 (ribonucleotide reductase regulatory subunit M2)

Set: 19723662-SupplTable2
Study: PMID:19723662
Link: http://genesigdb.org/genesigdb/signaturedetail.jsp?signatureId=19723662-SupplTable2
